Compound: Chloroethylclonidine
Species: Homo sapiens
Database: DSigDB
Evidence: PubChem bioassay activity

Targets (3):
- EHMT2 (euchromatic histone lysine methyltransferase 2): Potency 9.4662 uM
- HIF1A (hypoxia inducible factor 1 subunit alpha): Potency 15.8489 uM
- NR3C1 (nuclear receptor subfamily 3 group C member 1)
